microRNA: mmu-let-7e-5p (part 1 of 2)
Species: Mus musculus
Database: DIANA-TarBase v9

Targets supported by HITS-CLIP (7202):
0610030E20Rik, 1110059E24Rik, 1110059G10Rik, 1600012H06Rik, 1600014C10Rik, 1700025G04Rik, 1700030J22Rik, 1700066M21Rik, 1700123O20Rik, 1810055G02Rik, 2010003K11Rik, 2310022A10Rik, 2310022B05Rik, 2310061I04Rik, 2410002F23Rik, 2410004B18Rik, 2510039O18Rik, 2610021A01Rik, 2700049A03Rik, 2810459M11Rik, 2900026A02Rik, 4833439L19Rik, 4930453N24Rik, 4930503L19Rik, 4930523C07Rik,
4930579G24Rik, 5031439G07Rik, 6030458C11Rik, 6430548M08Rik, 6430571L13Rik, 9430015G10Rik, 9530068E07Rik, 9930012K11Rik, 9930111J21Rik1, A130010J15Rik, A1cf, A430033K04Rik, Aaas, Aacs, Aadac, Aadat, Aak1, Aar2, Aars1, Aass, Aatf, Aatk, AB124611, Abat, Abca1,
Abca2, Abca3, Abca5, Abca6, Abca7, Abcb10, Abcb11, Abcb4, Abcb7, Abcc1, Abcc10, Abcc2, Abcc3, Abcc5, Abcc6, Abcc8, Abcd1, Abcd3, Abcd4, Abce1, Abcf1, Abcf2, Abcf3, Abcg1, Abcg3,
Abcg8, Abhd12, Abhd13, Abhd14a, Abhd15, Abhd17b, Abhd17c, Abhd18, Abhd2, Abhd3, Abi1, Abi3, Abl1, Abl2, Ablim1, Abr, Abracl, Abraxas1, Abraxas2, Abtb1, Abtb2, AC115631.1, Acaa2, Acacb, Acad10,
Acad11, Acad8, Acad9, Acadl, Acadm, Acadsb, Acap2, Acat1, Acat2, Acbd3, Acbd5, Acer2, Acer3, Acin1, Ackr4, Acly, Aco1, Aco2, Acot11, Acox1, Acox2, Acp2, Acp5, Acp6, Acsl1,
Acsl3, Acsl4, Acsl5, Acsl6, Acsm1, Acss1, Acss2, Acss3, Actb, Actg2, Actl6a, Actn1, Actn4, Actr10, Actr1a, Actr1b, Actr2, Actr3, Actr6, Acvr1, Acvr1b, Acvr1c, Acvr2a, Acvrl1, Acy3,
Adam10, Adam15, Adam17, Adam19, Adam1a, Adam8, Adam9, Adamts1, Adamts12, Adamts15, Adamts6, Adamtsl3, Adap2, Adar, Adarb1, Adat2, Adck1, Adcy1, Adcy6, Adcy7, Add1, Add2, Add3, Adgra2, Adgra3,
Adgre1, Adgre5, Adgrf5, Adgrl1, Adgrl2, Adgrl4, Adh1, Adh4, Adhfe1, Adipor1, Adipor2, Adk, Adnp, Adnp2, Ado, Adora1, Adora2a, Adora2b, Adprm, Adprs, Adra1b, Adra2a, Adrb1, Adrb2, Adrb3,
Adsl, Adss2, Adtrp, Aebp2, Afap1, Afap1l1, Aff1, Aff2, Aff4, Afg1l, Afg3l1, Afm, Afmid, Aftph, Agap1, Agap2, Agbl5, Agfg1, Agfg2, Aggf1, Agl, Agmat, Agmo, Ago1, Ago2,
Ago3, Agpat1, Agpat2, Agpat3, Agpat4, Agpat5, Agps, Agrn, Agt, Agtrap, Agxt2, Ahctf1, Ahcyl1, Ahcyl2, Ahi1, Ahnak, Ahr, Ahsa1, Ahsg, AI467606, AI593442, AI597479, AI837181, AI987944, Aida,
Aifm1, Aim2, Ajuba, Ak2, Ak3, Ak4, Akap1, Akap10, Akap11, Akap12, Akap13, Akap6, Akap7, Akap9, Akirin1, Akirin2, Akna, Akr1b10, Akr1b8, Akr1c14, Akr1c18, Akr1c20, Akr1c6, Akr1d1, Akr1e1,
Akr7a5, Akt1s1, Akt2, Akt3, Alad, Alas2, Alb, Alcam, Aldh16a1, Aldh18a1, Aldh1a1, Aldh1a7, Aldh1b1, Aldh1l1, Aldh4a1, Aldh5a1, Aldh6a1, Aldh7a1, Aldh8a1, Aldh9a1, Aldoa, Aldoart1, Aldoart2, Aldoc, Alg10,
Alg11, Alg3, Alg8, Alkbh4, Alkbh5, Alkbh6, Alkbh7, Alkbh8, Alms1, Alox5ap, Alpk1, Als2, Ambra1, Amer1, Amfr, Ammecr1, Ammecr1l, Amn1, Amot, Amotl1, Amotl2, Ampd2, Ampd3, Amz2, Anapc1,
Anapc15-ps, Anapc4, Anapc5, Angel2, Angptl2, Angptl3, Angptl4, Angptl6, Ank, Ank2, Ankfy1, Ankhd1, Ankib1, Ankle2, Ankmy2, Ankra2, Ankrd11, Ankrd12, Ankrd13a, Ankrd13c, Ankrd17, Ankrd26, Ankrd28, Ankrd37, Ankrd40,
Ankrd44, Ankrd49, Ankrd50, Ankrd52, Anks1, Anks1b, Ankzf1, Anln, Ano10, Ano6, Ano8, Anp32a, Anpep, Antkmt, Antxr2, Anxa1, Anxa11, Anxa2, Anxa3, Anxa4, Anxa5, Anxa7, Aopep, Aox1, Aox3,
Ap1ar, Ap1b1, Ap1g1, Ap1g2, Ap1m1, Ap1s2, Ap2a1, Ap2a2, Ap2b1, Ap3b1, Ap3d1, Ap3m1, Ap3s2, Ap4b1, Ap4e1, Ap5b1, Ap5m1, Apaf1, Apba1, Apbb2, Apbb3, Apc, Apc2, Apcdd1, Apeh,
Apex1, Apex2, Aph1c, Api5, Apip, Apln, Aplp2, Apoa2, Apoa5, Apob, Apobec3, Apobr, Apoc1, Apoe, Apof, Apoh, Apom, Apool, App, Appbp2, Appl1, Appl2, Aqp1, Aqp11, Aqp4,
Aqr, Ar, Araf, Arap1, Arap2, Arap3, Arb2a, Arc, Arel1, Arf2, Arf3, Arf4, Arf5, Arf6, Arfgef1, Arfgef2, Arfgef3, Arfip2, Arg1, Arglu1, Arhgap1, Arhgap12, Arhgap15, Arhgap17, Arhgap19,
Arhgap25, Arhgap26, Arhgap27, Arhgap29, Arhgap30, Arhgap31, Arhgap32, Arhgap35, Arhgap39, Arhgap4, Arhgap42, Arhgap45, Arhgap5, Arhgap9, Arhgdia, Arhgef1, Arhgef10l, Arhgef11, Arhgef12, Arhgef15, Arhgef18, Arhgef2, Arhgef3, Arhgef39, Arhgef6,
Arhgef7, Arid1a, Arid1b, Arid2, Arid3a, Arid3b, Arid4a, Arid4b, Arid5a, Arid5b, Arih1, Arih2, Ark2c, Ark2n, Arl13b, Arl14ep, Arl2, Arl2bp, Arl4a, Arl4c, Arl4d, Arl5a, Arl5b, Arl6ip1, Arl6ip5,
Arl6ip6, Arl8a, Arl8b, Arln, Armc7, Armc8, Armc9, Armcx2, Armh3, Arnt, Arpc1a, Arpc1b, Arpc2, Arpc3, Arpc4, Arpc5l, Arpp19, Arrdc1, Arrdc2, Arrdc3, Arrdc4, Arsa, Arsb, Arsg, Arv1,
Arvcf, Arxes2, Asah1, Asap1, Asb3, Asb4, Asb8, Ascc2, Ascc3, Asf1a, Ash1l, Asic1, Asnsd1, Asph, Aspm, Aste1, Astn2, Asxl1, Asxl2, Atad1, Atad2, Atad2b, Atad5, Ate1, Atf2,
Atf4, Atf6, Atf7, Atf7ip, Atg10, Atg13, Atg14, Atg16l1, Atg2a, Atg2b, Atg3, Atg4b, Atg4c, Atg4d, Atg7, Atg9a, Atic, Atl1, Atl2, Atl3, Atm, Atn1, Atosa, Atosb, Atox1,
Atp10a, Atp11a, Atp11b, Atp11c, Atp13a1, Atp13a2, Atp13a3, Atp1a1, Atp1a3, Atp1b1, Atp1b2, Atp1b3, Atp2a2, Atp2a3, Atp2b1, Atp2b2, Atp2b4, Atp2c1, Atp5f1a, Atp5f1b, Atp5f1c, Atp5f1d, Atp5pb, Atp5po, Atp6ap1,
Atp6v0a1, Atp6v0a2, Atp6v0b, Atp6v0d1, Atp6v0e, Atp6v1a, Atp6v1b2, Atp6v1c1, Atp6v1d, Atp6v1f, Atp6v1h, Atp7a, Atp7b, Atp8a1, Atp8a2, Atp8b2, Atp8b4, Atp9b, Atr, Atrn, Atrx, Atxn1, Atxn10, Atxn1l, Atxn2,
Atxn2l, Atxn3, Atxn7, Atxn7l1, Atxn7l3, Atxn7l3b, AU021092, AU040320, Auh, Aurkb, Auts2, Avl9, Avpi1, AW146154, Axin2, Axl, Azgp1, Azi2, Azin1, B230219D22Rik, B230307C23Rik, B2m, B3galt1, B3galt4, B3gat3,
B3gnt2, B3gnt7, B4galnt1, B4galt1, B4galt5, B4galt6, B4galt7, B4gat1, B9d2, Baat, Babam2, Bace1, Bach1, Bach2, Bag4, Bag6, Bahcc1, Bahd1, Bak1, Bap1, Bard1, Basp1, Bax, Baz1a, Baz1b,
Baz2a, Baz2b, Bbc3, Bbip1, Bbox1, Bbs10, Bbs5, Bbs9, Bbx, BC004004, BC005537, Bcap29, Bcar1, Bcar3, Bcas2, Bcas3, Bcat1, Bcat2, Bche, Bcl11a, Bcl11b, Bcl2, Bcl2a1c, Bcl2a1d, Bcl2l1,
Bcl2l11, Bcl2l12, Bcl2l2, Bcl3, Bcl6, Bcl7a, Bcl9, Bcl9l, Bclaf1, Bcor, Bcorl1, Bdh1, Bdp1, Bet1, Bet1l, Bfar, Bgn, Bhlhe40, Bhlhe41, Bicc1, Bicd2, Bicra, Bicral, Birc2, Birc3,
Birc5, Birc6, Bivm, Bkgd, Blcap, Blm, Blmh, Bloc1s6, Bltp1, Bltp3b, Blvrb, Blzf1, Bmal1, Bmp2k, Bmp4, Bmpr1a, Bmpr2, Bms1, Bmyc, Bnip2, Bnip3, Bnip3l, Bod1l, Bola1, Bora,
Bphl, Bpnt2, Bptf, Braf, Brca1, Brca2, Brcc3, Brd1, Brd10, Brd2, Brd3, Brd4, Brd8, Brf1, Bri3bp, Brinp1, Brip1, Brix1, Brk1, Brms1l, Brox, Brwd1, Brwd3, Bscl2, Bsg,
Bsn, Btaf1, Btbd10, Btbd19, Btbd3, Btbd7, Btbd8, Btbd9, Btf3, Btf3l4, Btg1, Btg2, Btla, Btrc, Bub1, Bub1b, Bub3, Bud13, Bud23, Bud31, Bysl, Bzw1, Bzw2, C030006K11Rik, C1galt1,
C1qtnf1, C1s1, C2cd2, C2cd3, C2cd5, C3, C330018D20Rik, C3ar1, C4b, C4bp, C5ar1, C6, C9, C9orf72, Ca10, Ca2, Ca3, Ca4, Cab39, Cabin1, Cables2, Cacfd1, Cacna1a, Cacna1c, Cacna1d,
Cacna2d1, Cacna2d3, Cacng4, Cacng7, Cactin, Cacul1, Cacybp, Cad, Cadm1, Cadm2, Cadm3, Cadps, Calcoco1, Calcrl, Cald1, Calm1, Calm2, Calm3, Calr, Calu, Caly, Camk1, Camk1d, Camk2a, Camk2d,
Camk4, Camkk2, Camsap2, Camta1, Camta2, Cand1, Cant1, Canx, Cap1, Cap2, Capg, Capn1, Capn15, Capn2, Capn3, Capn8, Capns1, Caprin1, Caprin2, Capza1, Capza2, Capzb, Card19, Card6, Carm1,
Carmil1, Carmil2, Cars1, Casc3, Casd1, Cask, Casp1, Casp2, Casp3, Casp4, Casp6, Casp7, Casp8, Casp8ap2, Cast, Castor1, Cat, Cavin2, Cavin4, Cbfa2t2, Cbfa2t3, Cbfb, Cbl, Cblb, Cbll1,
Cbln1, Cbln2, Cbr4, Cbs, Cbx1, Cbx2, Cbx4, Cbx5, Cbx6, Cbx8, Cc2d1a, Ccar1, Ccar2, Ccdc117, Ccdc126, Ccdc137, Ccdc14, Ccdc141, Ccdc174, Ccdc18, Ccdc186, Ccdc25, Ccdc28b, Ccdc47, Ccdc50,
Ccdc51, Ccdc59, Ccdc6, Ccdc71, Ccdc71l, Ccdc80, Ccdc82, Ccdc88a, Ccdc88b, Ccdc88c, Ccdc9, Ccdc93, Ccdc97, Ccl2, Ccl4, Ccl9, Ccm2, Ccn1, Ccn2, Ccna2, Ccnb2, Ccnc, Ccnd1, Ccnd2, Ccnd3,
Ccndbp1, Ccne1, Ccne2, Ccnf, Ccng1, Ccng2, Ccnh, Ccni, Ccnj, Ccnk, Ccnl1, Ccnl2, Ccnt1, Ccnt2, Ccny, Ccr2, Ccr4, Ccr5, Ccr7, Ccr8, Ccser2, Cct2, Cct3, Cct4, Cct5,
Cct6a, Cct8, Ccz1, Cd151, Cd163, Cd164, Cd180, Cd19, Cd1d1, Cd2, Cd200, Cd200r1, Cd226, Cd247, Cd27, Cd274, Cd28, Cd2bp2, Cd300lb, Cd320, Cd34, Cd37, Cd38, Cd3e, Cd4,
Cd40lg, Cd44, Cd47, Cd48, Cd5, Cd52, Cd53, Cd5l, Cd68, Cd69, Cd74, Cd80, Cd81, Cd82, Cd83, Cd84, Cd93, Cd99l2, Cdan1, Cdc14b, Cdc16, Cdc25a, Cdc25b, Cdc27, Cdc34,
Cdc37, Cdc37l1, Cdc40, Cdc42, Cdc42bpa, Cdc42bpb, Cdc42se1, Cdc42se2, Cdc45, Cdc50a, Cdc5l, Cdc6, Cdca2, Cdca4, Cdca5, Cdh2, Cdh5, Cdh8, Cdin1, Cdip1, Cdipt, Cdk11b, Cdk12, Cdk13, Cdk14,
Cdk16, Cdk17, Cdk18, Cdk19, Cdk2, Cdk2ap2, Cdk4, Cdk5r1, Cdk5rap1, Cdk6, Cdk8, Cdk9, Cdkn1a, Cdkn1b, Cdkn2aip, Cdkn2c, Cdon, Cds2, Cdsn, Cdt1, Cdv3, Cdyl, Cebpb, Cebpd, Cebpg,
Cecr2, Celf1, Celf2, Celsr1, Celsr3, Cemip2, Cend1, Cenpb, Cenpe, Cenph, Cenpi, Cenpn, Cenpq, Cenpw, Cenpx, Cep104, Cep120, Cep135, Cep170, Cep192, Cep250, Cep295, Cep350, Cep44, Cep55,
Cep57, Cep68, Cep85, Cep85l, Cep97, Cept1, Cercam, Cerk, Cers2, Cers4, Cers6, Cert1, Ces1c, Ces1e, Ces1f, Ces1g, Ces2a, Ces3a, Ces3b, Cetn3, Cfap36, Cfap68, Cfap97, Cfh, Cfhr1,
Cfhr4, Cfi, Cfl2, Cflar, Cgas, Cggbp1, Cgn, Cgnl1, Ch25h, Chac1, Chd1, Chd2, Chd3, Chd4, Chd6, Chd7, Chd8, Chd9, Chdh, Chek1, Cherp, Chfr, Chgb, Chic2, Chid1,
Chkb, Chl1, Chm, Chml, Chmp1b, Chmp2b, Chmp4b, Chmp7, Chordc1, Chp1, Chpf, Chrac1, Chrm4, Chst1, Chst13, Chst14, Chtf18, Chuk, Ciao2a, Ciapin1, Ciart, Cib1, Cibar1, Cic, Cideb,
Cinp, Cip2a, Cipc, Cisd2, Cish, Cited2, Ciz1, Ckap2l, Ckap4, Ckap5, Ckb, Cks1b, Clasp1, Clasp2, Clcc1, Clcf1, Clcn3, Clcn4, Clcn5, Clcn7, Cldn10, Cldn12, Cldn2, Cldn3, Clec12a,
Clec16a, Clec1b, Clec2d, Clec2i, Clec4a1, Clic1, Clic4, Clint1, Clip1, Clk1, Clk2, Clk3, Clk4, Cln3, Cln6, Cln8, Clns1a, Clock, Clp1, Clptm1, Clptm1l, Clpx, Clspn, Clstn1, Clstn3,
Clta, Cltb, Cltc, Clu, Cluh, Cmah, Cmas, Cmip, Cmpk1, Cmpk2, Cmtm4, Cmtm6, Cmtr1, Cmtr2, Cndp2, Cnih1, Cnih4, Cnksr2, Cnn2, Cnn3, Cnnm3, Cnnm4, Cnot1, Cnot11, Cnot2,
Cnot4, Cnot6, Cnot6l, Cnot7, Cnot9, Cnp, Cnppd1, Cnpy2, Cnpy4, Cnr1, Cnst, Cntn1, Cntn2, Cntnap1, Cntrl, Coa4, Coa5, Coa7, Coasy, Cobl, Cobll1, Cog1, Cog2, Cog3, Cog5,
Cog6, Cog7, Coil, Col15a1, Col18a1, Col1a1, Col1a2, Col27a1, Col4a1, Col4a2, Col6a3, Colec10, Colgalt1, Commd7, Comt, Copa, Copb1, Copb2, Cope, Copg1, Cops2, Cops3, Cops4, Cops6, Coq10b,
Coq5, Coq8b, Coro1a, Coro1b, Coro1c, Coro2b, Cotl1, Cox10, Cox14, Cox17, Cox4i1, Cox5b, Cox5b-ps, Cox6a1, Cox6b1, Cp, Cpa4, Cpd, Cpe, Cpeb2, Cpeb4, Cplane1, Cplx1, Cplx2, Cpm,
Cpn1, Cpn2, Cpne1, Cpne2, Cpne3, Cpox, Cpped1, Cps1, Cpsf1, Cpsf2, Cpsf3, Cpsf4, Cpsf6, Cpsf7, Cpt1a, Cpt2, Cptp, Cramp1, Crat, Crb3, Creb1, Creb3, Creb3l3, Creb5, Crebbp,
Crebl2, Crebrf, Creg1, Crem, Crim1, Crip1, Cript, Crk, Crkl, Crlf3, Crmp1, Crnkl1, Crot, Crp, Crtam, Crtap, Crtc2, Crtc3, Cry1, Cry2, Crybg1, Crybg3, Cryz, Cs, Csad,
Csde1, Cse1l, Csf1, Csf1r, Csf2rb, Csf2rb2, Csgalnact2, Csk, Csl, Csnk1a1, Csnk1d, Csnk1e, Csnk1g1, Csnk1g2, Csnk1g3, Csnk2a1, Csnk2a1-ps3, Csnk2a2, Csnk2b, Cspp1, Csrnp2, Csrp1, Cst7, Cstf1, Cstf2t,
Cstf3, Ctbs, Ctc1, Ctcf, Ctdp1, Ctdsp2, Ctdspl, Ctdspl2, Cth, Ctla4, Ctnna1, Ctnnb1, Ctnnd1, Ctnnd2, Ctns, Ctps2, Ctr9, Ctsa, Ctsb, Ctsc, Ctsd, Ctsl, Ctss, Cttnbp2nl, Cul1,
Cul2, Cul3, Cul4a, Cul4b, Cul5, Cux1, Cwc22, Cwf19l2, Cx3cl1, Cx3cr1, Cxadr, Cxcl1, Cxcl12, Cxcl16, Cxcl2, Cxcr4, Cxcr5, Cxcr6, Cxxc5, Cyb561a3, Cyb561d1, Cyb5b, Cyb5r1, Cyb5r3, Cyb5r4,
Cyb5rl, Cyba, Cybb, Cyc1, Cyfip1, Cyfip2, Cyld, Cyp11a1, Cyp1b1, Cyp20a1, Cyp26a1, Cyp26b1, Cyp27a1, Cyp2a5, Cyp2c29, Cyp2c70, Cyp2d10, Cyp2e1, Cyp2f2, Cyp2j5, Cyp2r1, Cyp2u1, Cyp3a11, Cyp3a13, Cyp3a25,
Cyp46a1, Cyp4a10, Cyp4a12a, Cyp4a14, Cyp4a32, Cyp4b1, Cyp4f14, Cyp4v3, Cyp51, Cyp7a1, Cyria, Cyrib, Cystm1, Cyth1, Cyth3, Cyth4, Cytip, D030056L22Rik, D16Ertd472e, D17H6S53E, D430019H16Rik, D430041D05Rik, D5Ertd579e, D630039A03Rik, D630045J12Rik,
Daam1, Dab1, Dab2, Dact3, Dad1, Dag1, Dalrd3, Dap, Dapk1, Dapk2, Dars1, Daxx, Dazap2, Dbf4, Dbi, Dbnl, Dbr1, Dbt, Dcaf1, Dcaf11, Dcaf12, Dcaf13, Dcaf17, Dcaf5, Dcaf6,
Dcaf7, Dcaf8, Dcakd, Dcbld2, Dcc, Dck, Dclre1b, Dclre1c, Dcn, Dcp1a, Dcp1b, Dcp2, Dcph1, Dcps, Dctn1, Dctn2, Dctn4, Dctn5, Dctpp1, Dcun1d2, Dcun1d3, Dda1, Ddah1, Ddb1, Ddc,
Ddhd1, Ddhd2, Ddi2, Ddias, Ddit3, Ddit4, Ddn, Ddost, Ddr1, Ddx10, Ddx17, Ddx18, Ddx19a, Ddx20, Ddx21, Ddx23, Ddx24, Ddx28, Ddx39a, Ddx39b, Ddx3x, Ddx3y, Ddx42, Ddx5, Ddx54,
Ddx6, Decr1, Dedd, Def6, Def8, Degs1, Dele1, Dennd10, Dennd11, Dennd1b, Dennd2b, Dennd2d, Dennd3, Dennd4a, Dennd4b, Dennd4c, Dennd5a, Dennd5b, Dennd6a, Dennd6b, Depdc5, Depp1, Deptor, Dera, Derl1,
Derl2, Desi2, Dexi, Dffa, Dgat1, Dgcr2, Dgcr8, Dgka, Dgkd, Dgkh, Dgkq, Dgkz, Dglucy, Dguok, Dhcr24, Dhcr7, Dhdds, Dhdh, Dhfr, Dhrs1, Dhrs13, Dhrs3, Dhrs4, Dhrs7, Dhrs7l,
Dhrs9, Dhx15, Dhx16, Dhx30, Dhx32, Dhx34, Dhx35, Dhx36, Dhx38, Dhx40, Dhx57, Dhx8, Dhx9, Diablo, Diaph1, Diaph2, Dicer1, Dio1, Dio2, Dip2a, Dip2b, Dipk2a, Dis3, Dis3l, Dis3l2,
Dkc1, Dlat, Dlc1, Dlg2, Dlgap4, Dlgap5, Dlst, Dmac2l, Dmd, Dmgdh, Dmpk, Dmtf1, Dmtn, Dmxl1, Dmxl2, Dna2, Dnaaf10, Dnaaf9, Dnah8, Dnai1, Dnaja1, Dnaja2, Dnaja3, Dnajb1, Dnajb11,
Dnajb12, Dnajb14, Dnajb4, Dnajb9, Dnajc1, Dnajc10, Dnajc13, Dnajc14, Dnajc16, Dnajc27, Dnajc3, Dnajc5, Dnajc7, Dnase1l3, Dnm1l, Dnm2, Dnmbp, Dnmt1, Dnmt3a, Dnmt3b, Dnpep, Dntt, Dock10, Dock11, Dock2,
Dock3, Dock4, Dock6, Dock7, Dock8, Dock9, Dok2, Dolk, Dolpp1, Donson, Dop1a, Dop1b, Dot1l, Dpagt1, Dpep2, Dpf2, Dph1, Dpm2, Dpm3, Dpp10, Dpp3, Dpp4, Dpp8, Dpp9, Dpy19l1,
Dpy19l3, Dpy19l4, Dpy30, Dpyd, Dpysl2, Dpysl3, Dpysl4, Dpysl5, Dram2, Drap1, Drd1, Drg1, Dse, Dsel, Dsg2, Dsn1, Dsp, Dst, Dstn, Dstyk, Dtl, Dtx2, Dtx3l, Dtx4, Dus1l,
Dusp1, Dusp10, Dusp11, Dusp16, Dusp18, Dusp2, Dusp22, Dusp3, Dusp4, Dusp5, Dusp6, Dusp7, Dusp8, Dvl3, Dync1h1, Dync1i2, Dync1li2, Dync2li1, Dynll1, Dynll2, Dynlrb1, Dynlt1a, Dynlt3, Dyrk1a, Dyrk2,
Dysf, Dzank1, Dzip3, E130308A19Rik, E2f2, E2f3, E2f4, E2f5, E2f6, E2f7, E2f8, Ebag9, Ebpl, Ecd, Ece1, Ech1, Echdc3, Eci2, Ecm1, Ecpas, Ecsit, Ect2, Edc3, Edc4, Edem1,
Edem2, Edem3, Edn1, Edrf1, Eea1, Eed, Eef1a2, Eef1e1, Eef2, Eef2k, Eefsec, Eeig1, Eeig2, Eepd1, Efcab14, Efhd2, Efl1, Efna5, Efnb1, Efr3a, Efr3b, Eftud2, Egfl7, Egfr, Egln1,
Egln2, Egln3, Egr1, Egr2, Egr3, Ehbp1, Ehd1, Ehd3, Ehd4, Ehhadh, Ehmt2, Ei24, Eid1, Eif1a, Eif1ad, Eif1ax, Eif1b, Eif2a, Eif2ak1, Eif2ak3, Eif2ak4, Eif2b2, Eif2b4, Eif2b5, Eif2s1,
Eif2s2, Eif2s3x, Eif2s3y, Eif3a, Eif3b, Eif3c, Eif3d, Eif3f, Eif3g, Eif3i, Eif3j1, Eif3k, Eif3l, Eif3m, Eif4a1, Eif4a2, Eif4a3, Eif4b, Eif4e2, Eif4ebp2, Eif4enif1, Eif4g1, Eif4g2, Eif4g3, Eif5,
Eif5a, Eif5b, Eif6, Eipr1, Elac1, Elavl1, Elf1, Elf2, Elf4, Elfn2, Elk3, Elk4, Ell2, Elmo1, Elmo2, Elmod2, Eloa, Eloc, Elovl1, Elovl2, Elovl3, Elovl4, Elovl5, Elovl6, Elp1,
Elp2, Elp4, Elp5, Elp6, Emb, Emc1, Emc4, Emc6, Emc9, Emd, Eme1, Eme2, Emg1, Eml4, Eml5, Eml6, Emp1, Emsy, Enah, Enc1, Endod1, Endog, Eng, Eno2, Enox2,
Enpp1, Enpp5, Ensa, Entpd5, Entpd6, Entpd7, Entpd8, Entr1, Entrep1, Entrep3, Eogt, Eomes, Ep300, Ep400, Epas1, Epb41, Epb41l1, Epb41l2, Epb41l4b, Epc1, Epc2, Epcip, Epha3, Epha4, Epha6,
Epha7, Ephb2, Ephx1, Ephx2, Epm2aip1, Epn1, Epor, Eppk1, Eprs1, Eps15, Eps15l1, Eral1, Erbb3, Erbb4, Erbin, Erc1, Ercc1, Ercc2, Ercc3, Ercc4, Ercc6, Ercc6l, Erf, Erg, Erg28,
Ergic1, Ergic2, Ergic3, Eri1, Eri3, Erlin1, Erlin2, Ermp1, Ern1, Ero1a, Erp29, Errfi1, Esam, Esco2, Esd, Esf1, Espl1, Esrp2, Esrra, Esyt1, Esyt2, Etaa1, Etf1, Etfb, Etfdh,
Ethe1, Etl4, Etnk1, Etnk2, Etnppl, Ets1, Ets2, Etv3, Etv5, Etv6, Eva1a, Evi2, Evi2a, Evi5, Evl, Ewsr1, Exd2, Exo1, Exoc1, Exoc2, Exoc4, Exoc5, Exoc6, Exoc6b, Exoc7,
Exoc8, Exog, Exosc10, Exosc2, Exosc8, Ext2, Extl3, Eya2, Eya3, Ezh1, Ezh2, F10, F11r, F12, F13b, F2, F2r, F2rl2, F5, F7, F9, Faah, Fabp1, Fadd, Fads1,
Fads2, Fads3, Fads6, Faf1, Faf2, Fah, Faim2, Fam107b, Fam110b, Fam114a1, Fam114a2, Fam117b, Fam120a, Fam120b, Fam120c, Fam124a, Fam131b, Fam133b, Fam135a, Fam135b, Fam161a, Fam168a, Fam168b, Fam169b, Fam171a1,
Fam171b, Fam174a, Fam193a, Fam199x, Fam20a, Fam20b, Fam20c, Fam221a, Fam222b, Fam234b, Fam241a, Fam32a, Fam3c, Fam43a, Fam53b, Fam53c, Fam76a, Fam76b, Fam78a, Fam81a, Fam89b, Fam8a1, Fam91a1, Fam98a, Fan1,
Fanca, Fancd2, Fance, Fancf, Fancl, Fancm, Far1, Far2, Farp1, Farp2, Fars2, Farsa, Fasl, Fasn, Fastk, Fastkd1, Fastkd2, Fastkd3, Fat1, Fat2, Fat3, Fbh1, Fbn1, Fbrs, Fbrsl1,
Fbxl12, Fbxl14, Fbxl16, Fbxl18, Fbxl19, Fbxl2, Fbxl20, Fbxl3, Fbxl4, Fbxl5, Fbxl9, Fbxo11, Fbxo21, Fbxo22, Fbxo28, Fbxo3, Fbxo32, Fbxo33, Fbxo38, Fbxo45, Fbxo46, Fbxo5, Fbxo7, Fbxo8, Fbxw11,
Fbxw17, Fbxw2, Fbxw7, Fbxw8, Fcer2a, Fcf1, Fcgr1, Fcgrt, Fcho2, Fchsd2, Fcna, Fcsk, Fdft1, Fech, Fem1a, Fem1b, Fem1c, Fen1, Fermt3, Ferry3, Fetub, Fez2, Fga, Fgb, Fgd2,
Fgd4, Fgd6, Fgf2, Fgfbp1, Fgfr1op2, Fgfr4, Fgfrl1, Fgg, Fgl2, Fh1, Fhip1b, Fhip2a, Fhip2b, Fibp, Ficd, Fign, Fignl1, Fignl2, Filip1l, Fip1l1, Firrm, Fis1, Fitm1, Fiz1, Fkbp15,
Fkbp1a, Fkbp1b, Fkbp3, Fkbp4, Fkbp9, Fktn, Flad1, Flcn, Fli1, Flii, Flna, Flnb, Flot2, Flrt1, Flrt2, Flrt3, Flt1, Flt4, Flywch1, Fmc1, Fmn1, Fmnl1, Fmnl3, Fmo1, Fmo5,
Fmr1, Fn1, Fnbp1, Fnbp1l, Fnbp4, Fndc1, Fndc3a, Fndc3b, Fnip1, Fnip2, Fnta, Fntb, Focad, Folr2, Fosl1, Fosl2, Foxa2, Foxa3, Foxj3, Foxk1, Foxk2, Foxm1, Foxn2, Foxn3, Foxo1,
Foxo3, Foxo4, Foxp1, Foxp2, Foxq1, Foxred1, Fpgt, Fra10ac1, Fras1, Frg1, Frmd4a, Frmd4b, Frmd6, Frmd8, Frrs1, Frrs1l, Frs2, Fry, Fryl, Fto, Ftsj1, Fubp1, Fubp3, Fuca2, Fundc2,
Fuom, Furin, Fus, Fut4, Fut9, Fuz, Fxr1, Fxr2, Fxyd5, Fyb1, Fyco1, Fyn, Fzd3, Fzd5, Fzd6, Fzd7, Fzd8, G2e3, G3bp1, G3bp2, G6pc1, G6pdx, Gaa, Gabarap, Gabarapl1,
Gabbr1, Gabbr2, Gabpa, Gabpb1, Gabpb2, Gabra1, Gabra4, Gabra6, Gabrb1, Gabrb2, Gabrb3, Gabrg2, Gadd45a, Gadd45gip1, Gak, Galc, Gale, Galk1, Galk2, Galm, Galns, Galnt1, Galnt11, Galnt12, Galnt17,
Galnt2, Galnt3, Galnt4, Galnt7, Gamt, Gan, Ganab, Gapvd1, Garem1, Garre1, Gars1, Gas1, Gas2l3, Gas6, Gas7, Gask1a, Gata3, Gata6, Gatad1, Gatad2a, Gatad2b, Gatb, Gatd1, Gatd3a, Gatm,
Gba1, Gba2, Gbe1, Gbf1, Gbp2, Gbp2b, Gbp3, Gbp4, Gbp5, Gbp7, Gcat, Gcc2, Gcdh, Gchfr, Gclc, Gclm, Gcn1, Gcnt1, Gcnt2, Gda, Gdap2, Gde1, Gdf11, Gdi1, Gdi2,
Gdpgp1, Gemin5, Gen1, Get1, Get3, Gfi1, Gfm2, Gfod1, Gfpt1, Gfra1, Gga3, Ggcx, Ggnbp2, Ggt7, Ggta1, Ghdc, Ghitm, Ghr, Gigyf1, Gigyf2, Gimap4, Gimap6, Gimap7, Gimap8, Gimap9,
Gin1, Ginm1, Gins1, Git1, Git2, Gja4, Gk, Gla, Glcci1, Glce, Gldc, Glg1, Glipr2, Glis2, Glmn, Glmp, Glo1, Glod4, Glrb, Glrx, Glrx2, Glrx3, Glrx5, Gls, Gls2,
Glt8d1, Gltp, Gltpd2, Glud1, Glul, Glyat, Glyctk, Glyr1, Gm10521, Gm20503, Gm20547, Gm27029, Gm28635, Gm35315, Gm49322, Gm49339, Gm49368, Gm49380, Gm49510, Gm8369, Gmcl1, Gmeb2, Gmfb, Gmppa, Gmppb,
Gmps, Gna11, Gna13, Gnai2, Gnai3, Gnal, Gnaq, Gnas, Gnb1, Gnb2, Gne, Gng12, Gng5c, Gnl3, Gnmt, Gnpat, Gnpda1, Gnpda2, Gnptab, Gns, Golga1, Golga2, Golga3, Golga4, Golga7,
Golgb1, Golim4, Golm1, Golph3, Golph3l, Golt1b, Gopc, Gorab, Gorasp1, Gorasp2, Gosr1, Got1, Got2, Gpaa1, Gpalpp1, Gpam, Gpat2, Gpat4, Gpatch11, Gpatch2, Gpatch3, Gpatch8, Gpbp1, Gpbp1l1, Gpc1,
Gpc4, Gpcpd1, Gpd1l, Gpd2, Gphn, Gpi1, Gpihbp1, Gpkow, Gpld1, Gpm6a, Gpm6b, Gpn2, Gpnmb, Gpr108, Gpr132, Gpr137b, Gpr146, Gpr157, Gpr171, Gpr174, Gpr18, Gpr183, Gpr21, Gpr22, Gpr26,
Gpr34, Gpr35, Gpr37l1, Gpr6, Gpr63, Gpr68, Gprasp1, Gprc5b, Gprc5c, Gprin3, Gps2, Gpsm2, Gpt, Gpt2, Gpx1, Gramd1a, Gramd1b, Gramd1c, Gramd2b, Gramd4, Grap, Grap2, Grb10, Grb14, Grcc10,
Greb1l, Grem2, Grhpr, Gria1, Gria2, Grik2, Grin2b, Grk2, Grk3, Grk6, Grm1, Grm3, Grm5, Grn, Grpel1, Grpel2, Grsf1, Grtp1, Gsap, Gse1, Gsk3a, Gsk3b, Gsn, Gspt1, Gsr,
Gss, Gsta3, Gsta4, Gstcd, Gstm1, Gstm5, Gstm7, Gstp1, Gstp3, Gstt1, Gstt2, Gstt3, Gstz1, Gtf2a1, Gtf2a2, Gtf2e1, Gtf2h1, Gtf2i, Gtf3c2, Gtpbp1, Gtpbp2, Gtpbp8, Gtse1, Gucd1, Gucy1a1,
Gucy1b1, Gucy2e, Gulo, Gvin2, Gxylt1, Gyg1, Gzmb, H13, H1f0, H1f2, H1f5, H2-Ab1, H2-D1, H2-DMa, H2-K1, H2-Ob, H2-Q10, H2-Q6, H2-T23, H2-T24, H2ac20, H2ax, H2az1, H2az2, H2bc18,
H2bc4, H3c1, H3c11, H3c15, H3f3b, H6pd, Habp2, Habp4, Hacd2, Hacd3, Hacl2, Hadh, Hadha, Hagh, Hal, Hamp, Hapln1, Hapstr1, Harbi1, Hars1, Haspin, Hat1, Haus2, Haus6, Hba-a1,
Hba-a2, Hbegf, Hbp1, Hbs1l, Hc, Hccs, Hcfc1, Hcfc2, Hcls1, Hcn1, Hcst, Hdac3, Hdac4, Hdac7, Hdc, Hdgf, Hdlbp, Heatr3, Heatr5a, Heatr5b, Heatr6, Heca, Hectd1, Hectd2, Hectd3,
Hectd4, Heg1, Helb, Hells, Helz, Helz2, Hemgn, Herc1, Herc2, Herc3, Herc4, Herpud2, Hexim1, Hfe, Hgd, Hgfac, Hgs, Hgsnat, Hhex, Hibch, Hic1, Hic2, Hid1, Hif1a, Hif1an,
Hif3a, Hikeshi, Hinfp, Hint1, Hip1, Hipk1, Hipk2, Hipk3, Hira, Hirip3, Hivep2, Hivep3, Hjurp, Hk1, Hk2, Hmbox1, Hmbs, Hmg20a, Hmg20b, Hmga1, Hmga1b, Hmga2, Hmgb2, Hmgcl, Hmgcr,
Hmgcs1, Hmgcs2, Hmox1, Hmox2, Hnf1a, Hnf4a, Hnrnpa0, Hnrnpa2b1, Hnrnpc, Hnrnpd, Hnrnpdl, Hnrnph1, Hnrnph3, Hnrnpk, Hnrnpl, Hnrnpll, Hnrnpr, Hnrnpu, Hnrnpul1, Hoga1, Homer1, Hp1bp3, Hpd, Hpf1, Hpgds,
Hpn, Hprt1, Hps1, Hps3, Hps4, Hps6, Hr, Hrh2, Hs1bp3, Hs2st1, Hs6st1, Hsbp1, Hsd11b1, Hsd17b10, Hsd17b12, Hsd17b13, Hsd17b4, Hsd17b7, Hsd3b2, Hsd3b3, Hsd3b7, Hsdl1, Hsh2d, Hsp90aa1, Hsp90ab1,
Hsp90b1, Hspa12a, Hspa2, Hspa4, Hspa4l, Hspa5, Hspa9, Hspb6, Hspg2, Hsph1, Htr2c, Htr4, Htra2, Htt, Hus1, Huwe1, Hyal1, Hyal2, Hyal6, Hycc1, Hycc2, Hykk, Hyls1, Hyou1, Iars1,
Iars2, Ibtk, Icam1, Ice1, Icmt, Icos, Icosl, Id1, Ide, Idh1, Idh2, Idh3g, Ids, Idua, Ier3, Ier5, Iffo2, Ifi203, Ifi204, Ifi208, Ifi213, Ifi27, Ifi47, Ifih1, Ifit1,
Ifitm3, Ifnar1, Ifnar2, Ifng, Ifngr2, Ifrd1, Ifrd2, Ift56, Ift80, Iftap, Igbp1, Igdcc3, Igdcc4, Igf1, Igf1r, Igf2bp3, Igf2r, Igfals, Igfbp1, Igfbp4, Igfbp5, Igfbp7, Iglon5, Igsf11, Igsf23,
Igsf6, Igsf9, Igsf9b, Igtp, Iigp1, Iigp1c, Ik, Ikbke, Ikbkg, Ikzf1, Ikzf3, Ikzf4, Ikzf5, Il10, Il10ra, Il10rb, Il12rb2, Il13, Il13ra1, Il16, Il17ra, Il18rap, Il1a, Il1r2, Il1rap,
Il1rn, Il21, Il21r, Il22ra1, Il24, Il27ra, Il2ra, Il2rb, Il2rg, Il33, Il4ra, Il6ra, Il6st, Il7r, Ildr2, Ilf2, Ilf3, Ilk, Immt, Imp4, Impa2, Impact, Impdh1, Incenp, Inf2,
Ing4, Inhbe, Inhca, Inip, Ino80, Ino80d, Ino80e, Inpp1, Inpp4a, Inpp4b, Inpp5a, Inpp5d, Inpp5e, Inpp5f, Inpp5k, Inppl1, Insig1, Insr, Ints1, Ints10, Ints11, Ints12, Ints2, Ints3, Ints4,
Ints5, Ints6, Ints6l, Ints7, Ints8, Ints9, Invs, Ip6k1, Ipo11, Ipo13, Ipo4, Ipo5, Ipo7, Ipo8, Ipo9, Iqcb1, Iqgap1, Iqgap2, Iqgap3, Iqsec1, Iqsec2, Irak2, Irak3, Ireb2, Irf1,
Irf2, Irf2bp2, Irf3, Irf4, Irf5, Irf7, Irf8, Irgm2, Irs1, Irs2, Isca2, Isg20l2, Islr, Isoc1, Isoc2a, Ist1, Itch, Itga1, Itga4, Itga5, Itga6, Itga7, Itgal, Itgav, Itgb1,
Itgb2, Itgb3, Itgb7, Itgb8, Itih1, Itih2, Itih3, Itih4, Itih5, Itk, Itm2a, Itm2b, Itm2c, Itpka, Itpkb, Itpkc, Itpr1, Itpr2, Itpr3, Itprid2, Itpripl2, Itsn1, Itsn2, Ivd, Ivns1abp,
Iws1, Izumo1r, Jade1, Jade3, Jag1, Jag2, Jagn1, Jak1, Jak2, Jak3, Jam2, Jarid2, Jazf1, Jcad, Jkamp, Jmjd1c, Jmjd4, Jmjd6, Jmjd8, Jmy, Jph1, Jpt1, Jpt2, Jrkl, Jtb,
Jun, Junb, Jup, Kalrn, Kank1, Kank2, Kansl1, Kansl1l, Kansl3, Kars1, Kat14, Kat2a, Kat2b, Kat5, Kat6a, Kat6b, Kat7, Katnal1, Katnbl1, Kbtbd11, Kbtbd13, Kbtbd2, Kbtbd4, Kbtbd8, Kcna2,
Kcnab2, Kcnb2, Kcnc1, Kcnc3, Kcnj10, Kcnj2, Kcnk5, Kcnk6, Kcnk9, Kcnn2, Kcnt2, Kctd10, Kctd12, Kctd12b, Kctd17, Kctd2, Kctd20, Kctd21, Kctd3, Kctd5, Kctd9, Kdelr1, Kdelr2, Kdm1a, Kdm1b,
Kdm2a, Kdm2b, Kdm3a, Kdm3b, Kdm4a, Kdm4b, Kdm5a, Kdm5b, Kdm5c, Kdm5d, Kdm6a, Kdm6b, Kdm7a, Kdr, Kdsr, Keg1, Khdrbs1, Khk, Khnyn, Khsrp, Kidins220, Kif11, Kif13b, Kif14, Kif18a,
Kif18b, Kif1a, Kif1b, Kif1c, Kif20b, Kif21b, Kif22, Kif23, Kif24, Kif2a, Kif3a, Kif3b, Kif3c, Kif4, Kif5a, Kif5b, Kif5c, Kifap3, Kit, Kitl, Klc1, Klc4, Klf10, Klf12, Klf13,
Klf15, Klf2, Klf3, Klf4, Klf6, Klf7, Klf8, Klf9, Klhdc1, Klhdc10, Klhdc2, Klhdc4, Klhdc7a, Klhdc8a, Klhl11, Klhl15, Klhl18, Klhl2, Klhl20, Klhl24, Klhl26, Klhl28, Klhl42, Klhl6, Klhl9,
Klkb1, Kmo, Kmt2a, Kmt2b, Kmt2c, Kmt2d, Kmt2e, Kmt5a, Kmt5b, Kmt5c, Kng1, Knl1, Knop1, Knstrn, Kntc1, Kpna1, Kpna2, Kpna3, Kpna4, Kpna6, Kpnb1, Kras, Krcc1, Kremen1, Kremen2,
Kri1, Krit1, Krt17, Krtcap2, Ksr1, Ktn1, Kxd1, Ky, Kyat1, Kyat3, L1cam, L3mbtl2, L3mbtl3, Lactb, Lactb2, Lair1, Lama1, Lamb1, Lamc1, Lamp1, Lamp2, Lamp5, Lancl1, Lap3, Laptm4a,
Laptm5, Larp1, Larp4, Larp4b, Larp7, Lars1, Lars2, Lasp1, Lat, Lats1, Lax1, Lbh, Lbhd1, Lbp, Lbr, Lck, Lclat1, Lcmt1, Lcn2, Lcor, Lcorl, Lcp1, Lcp2, Ldah, Ldb1,
Ldb2, Ldhb, Ldlr, Ldlrap1, Lef1, Lekr1, Lemd3, Leng8, Leprotl1, Letm1, Letmd1, Lfng, Lgals3bp, Lgals8, Lgals9, Lgr4, Lhfpl2, Lif, Lifr, Lig1, Lig3, Lima1, Limd1, Limd2, Limk2,
Lims1, Lims2, Lin54, Lin7c, Lin9, Lipa, Lipe, Lipo3, Lipt2, Litaf, Llgl1, Lman1, Lman2, Lman2l, Lmbr1l, Lmbrd1, Lmbrd2, Lmln, Lmna, Lmnb1, Lmo4, Lmtk2, Lnpep, Lnpk, Lonp1,
Lonp2, Lonrf3, Lpar6, Lpcat1, Lpcat3, Lpgat1, Lpin1, Lpin2, Lpl, Lpp, Lpxn, Lratd2, Lrba, Lrch1, Lrch3, Lrch4, Lrg1, Lrig1, Lrig2, Lrig3, Lrp1, Lrp10, Lrp12, Lrp6, Lrp8,
Lrpprc, Lrr1, Lrrc1, Lrrc28, Lrrc32, Lrrc41, Lrrc42, Lrrc4b, Lrrc4c, Lrrc57, Lrrc58, Lrrc59, Lrrc7, Lrrc8a, Lrrc8b, Lrrc8c, Lrrc8d, Lrrcc1, Lrrfip1, Lrrk1, Lrrn1, Lrrn3, Lrrtm3, Lrrtm4, Lsamp,
Lsg1, Lsm1, Lsm12, Lsm14a, Lsm14b, Lsm2, Lsm8, Lsr, Lss, Lta4h, Ltap1, Ltb, Ltbp1, Ltbp4, Ltbr, Ltn1, Ltv1, Luc7l2, Luc7l3, Luzp1, Lxn, Ly6a, Ly6c1, Ly6d, Ly6e,
Ly75, Ly9, Lyar, Lyl1, Lyn, Lynx1, Lypla1, Lypla2, Lyrm1, Lyset, Lysmd4, Lyst, Lztr1, Lzts3, M6pr, Macf1, Macir, Macroh2a1, Mad1l1, Mad2l1, Mad2l2, Madd, Maf, Mafg, Mafk,
Maged1, Magi1, Magi3, Magohb, Magt1, Maip1, Mak16, Mal2, Malrd1, Malsu1, Malt1, Maml1, Maml2, Maml3, Man1a, Man1a2, Man2a1, Man2a2, Man2b1, Man2c1, Manea, Maneal, Manf, Maob, Map1a,
Map1b, Map1lc3b, Map2, Map2k1, Map2k2, Map2k4, Map2k6, Map2k7, Map3k1, Map3k11, Map3k12, Map3k13, Map3k14, Map3k2, Map3k3, Map3k4, Map3k5, Map3k7, Map3k9, Map4, Map4k2, Map4k3, Map4k4, Map4k5, Map7,
Map7d1, Map9, Mapk1, Mapk14, Mapk1ip1l, Mapk3, Mapk6, Mapk7, Mapk8, Mapk8ip3, Mapkap1, Mapkbp1, Mapre1, Mapre2, Mapre3, Marchf6, Marchf7, Marchf9, Marcksl1, Marco, Marf1, Mark2, Mark4, Mars1, Mars2,
Marveld2, Masp1, Masp2, Mast2, Mast3, Mast4, Mastl, Mat1a, Mat2a, Mat2b, Matcap1, Matr3, Mau2, Mavs, Max, Maz, Mb21d2, Mbd1, Mbd2, Mbd5, Mbd6, Mbnl1, Mbnl2, Mbnl3, Mboat1,
Mbp, Mbtd1, Mbtps2, Mcat, Mcc, Mccc2, Mcee, Mcf2l, Mcfd2, Mcl1, Mcm10, Mcm2, Mcm3, Mcm3ap, Mcm4, Mcm5, Mcm6, Mcm7, Mcmbp, Mcoln1, Mcph1, Mcrip2, Mdc1, Mdfic, Mdga2,
Mdh1, Mdh2, Mdm2, Mdm4, Mdn1, Mdp1, Me2, Meaf6, Meak7, Mecp2, Med1, Med10, Med12, Med12l, Med13, Med13l, Med14, Med15, Med16, Med19, Med20, Med23, Med25, Med26, Med28,
Med31, Med6, Med8, Mef2a, Mef2c, Mef2d, Megf8, Megf9, Meis2, Meis3, Melk, Memo1, Men1, Mepce, Mesd, Mest, Met, Metap1, Metap2, Metrnl, Mettl1, Mettl14, Mettl21a, Mettl28, Mettl3,
Mettl4, Mettl6, Mex3b, Mex3c, Mfap3, Mfhas1, Mfn1, Mfn2, Mfsd1, Mfsd11, Mfsd12, Mfsd2a, Mfsd6, Mfsd8, Mga, Mgam, Mgarp, Mgat1, Mgat2, Mgat4a, Mgat4b, Mgat5, Mgll, Mgrn1, Mgst1,
Mia2, Mia3, Mib1, Mical1, Mical2, Mical3, Micall1, Micall2, Micos10, Micos13, Micu1, Micu3, Mid1, Mid1ip1, Mideas, Midn, Mief1, Mier1, Mier2, Mif4gd, Miga1, Milr1, Mims1, Mindy1, Mindy2,
Mindy3, Mink1, Minpp1, Mis18bp1, Mitf, Mki67, Mkln1, Mknk2, Mkrn1, Mlec, Mlf2, Mlh1, Mlh3, Mllt10, Mllt3, Mllt6, Mlst8, Mlxip, Mmd, Mmgt1, Mmgt2, Mmp11, Mmp12, Mmp14, Mmp15,
Mmp16, Mmp24os1, Mms19, Mms22l, Mmut, Mn1, Mnt, Mob1a, Mob1b, Mob3a, Mob3b, Mob3c, Mob4, Mobp, Mocos, Mocs1, Mogs, Mon1a, Mon1b, Mon2, Morc3, Morf4l2, Morn4, Mosmo, Mospd2,
Mospd3, Mov10, Mpdu1, Mpeg1, Mphosph8, Mphosph9, Mpi, Mplkip, Mpp1, Mpp2, Mpv17, Mpzl2, Mr1, Mrc1, Mrfap1, Mrgbp, Mrm1, Mrm2, Mroh8, Mrpl10, Mrpl11, Mrpl13, Mrpl17, Mrpl19, Mrpl22,
Mrpl34, Mrpl35, Mrpl4, Mrpl40, Mrpl44, Mrpl58, Mrps14, Mrps16, Mrps17, Mrps18b, Mrps18c, Mrps2, Mrps24, Mrps5, Mrps7, Mrps9, Mrs2, Mrtfa, Mrtfb, Ms4a14, Ms4a4b, Ms4a6b, Ms4a6c, Ms4a6d, Ms4a7
